GATA1 (Homo sapiens): relations recorded in curated interaction databases

GATA1 interacts with AKAP8 (IntAct/BioGRID) [PMID 35140242]; AKT1 (BioGRID/HPRD) [PMID 16107690]; ARID1A (BioGRID) [PMID 11018012]; ARID1B (IntAct/BioGRID) [PMID 35140242]; ARMC7 (IntAct/BioGRID) [PMID 32296183]; ATN1 (IntAct) [PMID 32814053]; ATP6V0D1 (IntAct/BioGRID) [PMID 27107012]; BAG6 (IntAct) [PMID 32814053]; BCL6 (IntAct/BioGRID) [PMID 27107012]; BCL9 (IntAct/BioGRID) [PMID 35140242]; BCOR (IntAct/BioGRID) [PMID 35140242]; BEND3 (IntAct/BioGRID) [PMID 35140242]; BRD4 (BioGRID) [PMID 30554943]; BRD7 (IntAct/BioGRID) [PMID 35140242]; CASP3 (IntAct/BioGRID/HPRD) [PMID 17167422]; CCAR1 (IntAct/BioGRID) [PMID 35140242]; CCDC24 (IntAct/BioGRID) [PMID 25416956, 32296183]; CCNC (IntAct/DIP) [PMID 17132730]; CEBPE (BIND/BioGRID/HPRD) [PMID 12202480]; CHRD (IntAct/BioGRID) [PMID 32296183]; CPSF2 (IntAct/BioGRID) [PMID 35140242]; CPSF4 (IntAct/BioGRID) [PMID 35140242]; CPSF7 (IntAct/BioGRID) [PMID 35140242]; CREBBP (BioGRID/HPRD) [PMID 12496368]; CRYAA (IntAct) [PMID 32814053].
GATA1 interacts with CSTF1 (IntAct/BioGRID) [PMID 35140242]; DGCR6L (IntAct/BioGRID) [PMID 32296183]; DHX36 (IntAct/BioGRID) [PMID 26186194, 33961781, 35140242]; DMWD (IntAct) [PMID 32814053]; DNMT3L (BioGRID) [PMID 24952347]; DPF1 (IntAct/BioGRID) [PMID 35140242]; DPF2 (IntAct/BioGRID) [PMID 35140242]; EP300 (BioGRID) [PMID 24255919, 24740910]; FANCG (IntAct/BioGRID) [PMID 27107012]; FANCL (IntAct/BioGRID) [PMID 32296183]; FBF1 (IntAct/BioGRID) [PMID 25416956]; FBRS (IntAct/BioGRID) [PMID 35140242]; FGFR3 (IntAct) [PMID 32814053]; FHL3 (IntAct/BioGRID) [PMID 27107012]; FLI1 (BioGRID/HPRD) [PMID 10364157, 12556498, 12724402]; FRS3 (IntAct/BioGRID) [PMID 25416956, 32296183]; FUBP1 (IntAct/BioGRID) [PMID 35140242]; FUBP3 (IntAct/BioGRID) [PMID 35140242]; GATA2 (HPRD) [PMID 7568177]; GLRX3 (IntAct/BioGRID) [PMID 27107012]; GOLGA2 (IntAct/BioGRID) [PMID 27107012]; GRAP2 (IntAct/BioGRID) [PMID 27107012]; GRN (IntAct) [PMID 32814053]; GSE1 (IntAct/BioGRID) [PMID 35140242]; GSN (IntAct) [PMID 32814053].
GATA1 interacts with HDAC1 (BioGRID) [PMID 14668799]; HDAC3 (BioGRID) [PMID 14668799]; HDAC4 (BioGRID) [PMID 14668799]; HDAC5 (BioGRID/HPRD) [PMID 14668799]; HEMGN (BioGRID) [PMID 24740910]; HEXIM2 (IntAct/BioGRID) [PMID 25416956]; HEY1 (HPRD) [PMID 15314183]; HMG20A (IntAct/BioGRID) [PMID 35140242]; HOXA1 (IntAct/BioGRID) [PMID 25416956, 32296183]; HSPA1A (IntAct) [PMID 17167422]; HSPA1B (IntAct) [PMID 17167422]; HSPA2 (BioGRID) [PMID 33961781]; HSPA4 (BioGRID/HPRD) [PMID 17167422]; HSPB1 (IntAct/BioGRID) [PMID 20410505, 32814053]; HSPD1 (IntAct/BioGRID) [PMID 35140242]; IKZF1 (BioGRID) [PMID 19114560]; KANK2 (IntAct/BioGRID) [PMID 32296183]; KDM2B (IntAct/BioGRID) [PMID 35140242]; KDM6A (IntAct/BioGRID) [PMID 35140242]; KHDRBS1 (IntAct/BioGRID) [PMID 35140242]; KIF1B (IntAct) [PMID 32814053]; KLF11 (IntAct) [PMID 32814053]; KLK6 (IntAct) [PMID 32814053]; KMT2D (IntAct/BioGRID) [PMID 35140242]; KRTAP10-5 (IntAct/BioGRID) [PMID 25416956].
GATA1 interacts with KRTAP3-2 (IntAct/BioGRID) [PMID 25910212]; KRTAP4-11 (IntAct/BioGRID) [PMID 32296183]; KRTAP4-5 (IntAct/BioGRID) [PMID 32296183]; KRTAP9-2 (IntAct/BioGRID) [PMID 25416956]; LDB1 (HPRD) [PMID 9214632]; LMO2 (BioGRID/HPRD) [PMID 7568177, 9209374, 9214632]; LONP1 (IntAct/BioGRID) [PMID 35140242]; LZTS2 (IntAct/BioGRID) [PMID 25910212]; MAPK1 (HPRD) [PMID 15967790]; MAPK3 (HPRD) [PMID 15967790]; MAPK6 (IntAct/BioGRID) [PMID 21900206]; MAT2A (IntAct) [PMID 32814053]; MBIP (IntAct/BioGRID) [PMID 35140242]; MDFI (IntAct/BioGRID) [PMID 25910212, 27107012]; MECOM (BioGRID) [PMID 23858473]; MED1 (IntAct/DIP/BioGRID/HPRD) [PMID 11724781, 17132730]; MED14 (IntAct/DIP/BioGRID) [PMID 17132730]; MED16 (IntAct/DIP) [PMID 17132730]; MED17 (IntAct/DIP/BioGRID) [PMID 17132730]; MED19 (IntAct/DIP) [PMID 17132730]; MED20 (IntAct/DIP) [PMID 17132730]; MED21 (IntAct/DIP) [PMID 17132730]; MGAT5B (BioGRID) [PMID 32296183]; MKRN3 (IntAct/BioGRID) [PMID 32296183]; MORC4 (IntAct/BioGRID) [PMID 35140242].
GATA1 interacts with NCOR2 (IntAct/BioGRID) [PMID 35140242]; NFE2L2 (IntAct/BioGRID) [PMID 32911434]; NKRF (IntAct/BioGRID) [PMID 35140242]; NME1 (BioGRID) [PMID 16631833]; PAXIP1 (IntAct/BioGRID) [PMID 35140242]; PCF11 (IntAct/BioGRID) [PMID 35140242]; PCGF1 (IntAct/BioGRID) [PMID 35140242]; PIAS4 (IntAct/BioGRID) [PMID 16371476, 32814053]; PITX1 (IntAct/BioGRID) [PMID 32296183]; PLSCR4 (IntAct/BioGRID) [PMID 32296183]; PML (BioGRID) [PMID 24255919]; PNMA1 (IntAct/BioGRID) [PMID 27107012]; PPP1R16B (IntAct/BioGRID) [PMID 27107012]; PRG2 (BIND) [PMID 12202480]; PRKAA1 (IntAct/BioGRID) [PMID 21988832]; PRKAB2 (IntAct/BioGRID) [PMID 24722188, 25416956, 27107012, 32296183]; PRPF40A (IntAct/BioGRID) [PMID 35140242]; PRPS1 (IntAct) [PMID 32814053]; PSMA4 (IntAct/BioGRID) [PMID 35140242]; PSME3 (IntAct/BioGRID) [PMID 35140242]; PSMF1 (IntAct/BioGRID) [PMID 27107012]; RADIL (IntAct/BioGRID) [PMID 25416956]; RAI1 (IntAct/BioGRID) [PMID 20211142]; RAVER1 (IntAct/BioGRID) [PMID 35140242]; RB1 (IntAct/DIP) [PMID 19513100].
GATA1 interacts with RBM12 (IntAct/BioGRID) [PMID 35140242]; RBM20 (IntAct/BioGRID) [PMID 35140242]; RBPMS (IntAct/BioGRID) [PMID 27107012]; RCOR3 (IntAct/BioGRID) [PMID 35140242]; RIN3 (IntAct/BioGRID) [PMID 25814554]; RING1 (IntAct/BioGRID) [PMID 35140242]; RNF11 (IntAct) [PMID 32814053]; SATB2 (IntAct/BioGRID) [PMID 35140242]; SENP1 (BioGRID) [PMID 35342335]; SKI (BioGRID) [PMID 15542823]; SMARCA2 (IntAct/BioGRID) [PMID 35140242]; SMARCA4 (BioGRID) [PMID 11018012]; SMARCB1 (IntAct/BioGRID) [PMID 11018012, 35140242]; SMARCC1 (BioGRID) [PMID 11018012]; SMARCC2 (BioGRID) [PMID 11018012]; SMARCD1 (IntAct/BioGRID) [PMID 11018012, 35140242]; SMARCE1 (BioGRID) [PMID 11018012]; SP1 (BioGRID) [PMID 12239153]; SPI1 (BIND/BioGRID/HPRD) [PMID 10364157, 12202480]; SPIB (BioGRID) [PMID 10364157]; SPRED1 (IntAct) [PMID 32814053]; SRA1 (BioGRID) [PMID 20398657]; STAT3 (HPRD) [PMID 15673499]; SUGP2 (IntAct/BioGRID) [PMID 35140242]; TAF7 (IntAct/BioGRID) [PMID 20211142].
GATA1 interacts with TAL1 (BioGRID/HPRD) [PMID 7568177, 9209374, 9214632, 16407974]; TAX1BP3 (IntAct/BioGRID) [PMID 20211142]; TBL1X (IntAct/BioGRID) [PMID 35140242]; TCF3 (HPRD) [PMID 7568177, 9209374, 9214632]; TEKT4 (IntAct/BioGRID) [PMID 32296183]; TLE1 (IntAct/BioGRID) [PMID 35140242]; TLE3 (IntAct/BioGRID) [PMID 35140242]; TLE5 (IntAct/BioGRID) [PMID 32296183]; TNS2 (IntAct/BioGRID) [PMID 25814554, 27107012]; TRAF1 (IntAct/BioGRID) [PMID 27107012]; TRIM25 (IntAct/BioGRID) [PMID 20211142]; TRIM29 (IntAct/BioGRID) [PMID 20211142]; TRIP6 (IntAct/BioGRID) [PMID 25910212, 26186194, 28514442, 33961781, 35140242]; UBC (IntAct) [PMID 16858405]; USP7 (BioGRID) [PMID 30872372]; WFS1 (IntAct) [PMID 32814053]; ZBTB16 (BioGRID/HPRD) [PMID 12242665]; ZBTB22 (IntAct/BioGRID) [PMID 20211142]; ZDHHC17 (IntAct/BioGRID) [PMID 24705354]; ZFPM1 (IntAct/DIP/BioGRID/HPRD) [PMID 9230307, 19513100]; ZFPM2 (IntAct/BioGRID/HPRD) [PMID 10438528, 35140242]; ZFR (IntAct/BioGRID) [PMID 35140242]; ZNF318 (IntAct/BioGRID) [PMID 35140242]; ZNF521 (HPRD) [PMID 19049973]; ZNF609 (IntAct/BioGRID) [PMID 35140242].
GATA1 interacts with ZNF638 (IntAct/BioGRID) [PMID 35140242]; ZZZ3 (IntAct/BioGRID) [PMID 20211142].